Gene-disease associations from all sources, text mining included, DisGeNET
Organism: Homo sapiens

Salcedo syndrome: LMX1B, ACTN4
Salivary Gland Carcinoma ex Pleomorphic Adenoma: FGF2, FGF13, SOX2, WIF1
Salivary Gland Diseases: AQP5, ATN1, ICA1, ITGB1, TRIM21
Salivary Gland Epithelial Myoepithelial Carcinoma: AKT1, MYB, PIK3CG
Salivary Gland Infection: CX3CR1, TUSC3, CBX2
Salivary Gland Low Grade Cribriform Cystadenocarcinoma: S100A1, S100B, ANO1
Salivary Gland Lymphoepithelial Carcinoma: PDLIM7
Salivary Gland Sialoblastoma: SOX10
Salmonella Infections, Animal: IFNG, CXCL8, TLR5
Salmonella bacteraemia: STAT4
Salmonella osteomyelitis: IFNGR1
Salt craving: CLCNKB, KCNJ10, SLC12A3
Salt-losing congenital adrenal hyperplasia: CYP21A2, C4B
Salzmann nodular dystrophy: TGFBI
Sandhoff Disease, Adult Type: HEXB
Sandhoff Disease, Infantile Type: HEXB
Sandhoff Disease, Juvenile Type: HEXB
Sandwich appearance of vertebral bodies: CLCN7, PLEKHM1, TCIRG1
Sarcocystosis: COX1, RNA18SN5
Sarcoid arthritis: CRH
Sarcoid myopathy: AOC2, IL1B, AOC3
Sarcoid type granuloma: CSF2
Sarcoid uveitis: BTNL2, IL23R
Sarcoma - category (morphologic abnormality): CCNB3
Sarcoma of breast: FLT3, ITGA4, NPM1, TP53
Sarcoma of liver: ABCB1, TBC1D9
Sarcoma of mesentery: CBFB
Sarcoma of ovary: KIT, SMARCB1, TP53
Sarcoma of peritoneum: DICER1
Sarcoma of skin: PDGFB
Sarcoma of the Extremity: TP53
Sarcoma of vulva: SMARCB1
Sarcoma, Avian: RHOB
Sarcoma, Engelbreth-Holm-Swarm: EPO, CYP3A4
Sarcoma, Jensen: EPO
Sarcomatoid Hepatocellular Carcinoma: AFP, ALB, VIM, MICA
Sarcomatosis: EWSR1, BNIP3, BNIP3L
Sarcosinemia: SARDH, SDHB, SORD, SDS
Satyr ear: SALL1
Say Meyer syndrome: HUWE1
